Phenotype: abnormal hair follicle bulb morphology
Species: Mus musculus
Database: Mouse Genome Informatics, Mammalian Phenotype annotations of single-gene genotypes
Description: any structural anomaly of the thickened portion of the proximal portion of the hair follicle that contains rapidly proliferating matrix cells, melanocytes and outer root sheath cells
Identifier: MP:0010681
Parent terms: is a abnormal hair follicle morphology
Child terms with annotated genes: abnormal hair follicle dermal papilla morphology (5); abnormal hair follicle matrix region morphology (3); small hair follicle bulb (2)

Genes whose perturbation gives this phenotype (2):
- Foxn1 (forkhead box N1): Foxn1<nu-2J>/Foxn1<nu-2J>
- Scd1 (stearoyl-Coenzyme A desaturase 1): Scd1<ab-2J>/Scd1<ab-2J> PMID:10854228

Further genes annotated to more specific terms (8):
- Bmal1 (basic helix-loop-helix ARNT like 1)
- En1 (engrailed 1)
- Fgf10 (fibroblast growth factor 10)
- Hr (Hr, lysine demethylase and nuclear receptor corepressor)
- Itgb2 (integrin beta 2)
- Krt17 (keratin 17)
- Lama5 (laminin, alpha 5)
- Sgk3 (serum/glucocorticoid regulated kinase 3)
